Kinase: TIE1 (tyrosine kinase with immunoglobulin like and EGF like domains 1)
Organism: Homo sapiens
Source: KEA3, HIPPIE library
Content: binding partners from HIPPIE

Interacting proteins (18):
ANGPT4, CDC37, EZR, HNRNPF, HSP90AA1, HSP90AB1, MDFI, MTMR14, PIK3R1, PSG5, PTPN11, PTPRC, PTPRG, PTPRJ, RBPMS, SUMO1, TEK, TIE1
